Gene list: Ramos-2G6-4C10
Species: Homo sapiens
Database: Harmonizome dataset GDSC Cell Line Gene Expression Profiles
Description: disease: Burkitts lymphoma (American) (Cell Line Ontology, CLO_0008740)
Set type: cell line
Association: gene-cell line associations by differential expression of gene across cell lines
Measurement: gene expression by microarray

High expression (270):
POLR2J2, SEMA4A, SND1-IT1, ORAI2, TCL6, SMARCB1, ELL3, TBC1D1, IGLV2-14, DLEU1, CD52, PRDM10, PTPN22, UBTF, ABCB4, SLC2A5, DAPP1, IL4R, GCN1, PVRIG, FANCA, CD27, ATM, FOLR2, ELF1,
LAX1, ACADM, MAG, ADAM17, DHTKD1, SLC2A6, CD79B, BACH2, METTL8, NEIL1, DCK, USP34, CST8, BICD2, UBE2J1, IGL, BCL7A, RGS13, DAZAP1, MBD2, SMAD1, RBM6, SERF2, RABGAP1L, RAD17,
CUX1, TICAM1, MTRF1, PTPN18, JCHAIN, CD38, LARS1, B4GALT3, NCF4, DGKD, EIF2AK3, TACC3, SND1, MFNG, AKAP13, GPR18, IGHM, KIAA1654, CSF2RB, CD79A, AFF2, SHOC2, REL, PPP3CC, TCL1A,
KCNN3, KLK3, DBI, RASAL1, ZNF215, KCNK12, LIME1, FGD2, ALDH5A1, ATF4, IL15, APOL3, PYHIN1, SRP19, CCDC69, WNT2, PLCL2, CCL16, PPIL2, KLRK1, ITGAL, IKBKE, TXNDC5, SP140, INPP5B,
PRKAR2B, TMEM131L, ERH, CLN6, POU2AF1, MAP4K2, MICB, TNNI1, PTTG3P, MYBL2, AMMECR1, CNR1, AICDA, LSS, CCR6, CTRL, MEF2B, CCDC88C, STAP1, PRKCE, WDR76, GFOD1, GPLD1, POLH, RBM38,
TCF3, CDK13, BCAS4, IGLV6-57, PLEKHH3, LAPTM5, ATXN2L, RFTN1, TRANK1, NAP1L1, LRRK1, RASGRP3, SH3TC1, EDEM1, SH2D3C, MRPS27, IMP4, SORL1, PPP6R1, PLA2G15, KCTD7, ARMC6, SREBF2, STK17B, ORC6,
FAABTP, PRDM2, DUSP22, ST6GAL1, BLK, SPINK2, ATP5IF1, CDK14, OGG1, LOC202181, GRK6, STS, SYNE2, PNOC, MYO1E, PLCG2, GGA2, CEACAM21, SSBP2, ZNF589, PCDHGA9, IMPDH2, CHMP7, RHOBTB2, ZNF107,
NUP62, BCL6, KIAA0040, EIF3FP2, PLA2G1B, ST14, KLHDC4, LCK, CYP2A6, GTF2E2, WEE1, RAN, PCDH9, MTHFD2, SYNE1, LBR, FBXO41, RPL28, CXCR5, R3HDM1, CEND1, QARS, LIMD2, GNAZ, RAB4B,
CD72, CD81, PPP2R3B, RIMS3, DOK3, A4GALT, FAM135A, CAMP, INTS6, IRF8, CYFIP2, TAOK1, LRCH1, SEMA4D, EEF2, BCR, CD19, SLC43A1, PTPRCAP, ZNF160, ARL15, LTB, POU2F2, PSD4, LALBA,
IRAG2, MED25, RNFT2, SOCS1, CLCN6, CXCR4, SMG1, HSD3B2, HMGCS1, IRAK4, N4BP3, IGHV1-69, ATP5MF, OR2H1, RFX3, PPM1G, BTN3A2, ITGB7, IL23A, FCER2, FDPS, NPM1, EEF1G, LPIN1, CYTH1,
NCOA3, RSPH14, TRGV7, SYK, SEC24C, KCNMB2, DCLRE1C, BTG2, DMTF1, BMP7, AP1B1, HPS4, RAPGEF6, DTNB, LETM1, BTN3A1, LY9, WAS, CD37, RNF19B

Low expression (314):
RNF2 SNX4 TRAF3 BBS1 PEMT CHD1 ZNF432 MSRB2 ULK1 ZFYVE9 HSPA4L NENF CRY1 IFT56 NOL3 PAK1 SOCS6 NRIP1 SLC26A2 MERTK DUSP3 ANXA5 MBOAT7 VANGL1 GPRASP1
DDB2 NDST1 BHLHE40 ITGA6 CLIP1 FZD7 ANO10 PLXNA1 SOCS3 SEMA4C EXT2 MAGI2 ZNF426 VTI1B ZSCAN26 ATN1 HEXB SGSH EXD2 AAK1 NEDD4L SPATA20 PCGF1 DOCK1 ZSCAN9
MT2A TEAD4 SEPTIN8 CDC42BPA FERMT2 POMT1 CREBL2 SPRY2 CRTC3 MIPEP UPP1 DRC4 STOML1 TWSG1 KBTBD11 PTPN12 IQCE RNPEP NFIC IL27RA PKD2 WDR5B MTMR11 JUN ZMYM2
NIPSNAP2 SARNP TJP1 S100A10 ITM2C ZNF133 EEF1A2 F2R XYLB NCOA1 ATP6V1A RNF11 SLC27A3 TIMP2 CTBP2 WDFY3 HEBP2 TLCD3A RASSF4 ABTB2 GULP1 CTSB DRC9 PPP2CB MTCH1
SYNJ2 CNIH4 GOLM1 SLC25A24 LPGAT1 RHOC VPS26A NEBL SH3BGR CLCN2 MATCAP2 DNAL4 TPBG ALB RAD54B ARHGEF11 TRIO SERINC1 CYP3A4 RYK WSB2 TVP23B PIK3C2B ATRN NCKAP1
TCEAL1 EIF2AK2 ABCD1 NAGPA ALDH4A1 CYP51A1 RAC1 RBBP9 RAB11FIP1 SLN ZMYND11 CALHM2 MAFF EXTL3 SH3BP4 SSBP3 DHRS7B FNBP1L UNC13B RTL8C H2AJ VPS53 SCRN3 KLHL26 TCF7L2
MINPP1 METRN DYNC1I2 PAIP1 PARD3 FTH1 VPS37B RAB13 BOLA1 FSCN1 EPHX1 RAB3IL1 IFT88 SLC7A9 CHMP3 BLVRA XPO4 BAG4 PHACTR2 ITGAV PPM1E CLMN SLC12A5 TNIK KLHL22
PGAP6 CTSA NELFE PLEKHA1 MYO10 TMLHE FAM13A RNF20 ADAP1 CTIF MMRN2 FTH1P5 CDC42BPB ZDHHC11 FHL2 PRNP WWC2 CDKN1C SRPK2 CTNND1 RASAL2 ADGRL2 CLCA3P RASSF8 GLUL
VCL GIPC2 SPR PIR ZNF639 VPS41 DHX32 LAPTM4A PPP4R1 STEAP3 MDFIC GPHN SRC ZNF16 PAFAH1B1 PRSS3P2 PJA1 TSNAXIP1 RAPGEFL1 DLG5 RIC8B FEM1C FOXJ2 IFI44 HOXC6
TRPM4 LAPTM4B INPP5J TIMP1 GPRC5B TMEM43 GLCE LY6E KIAA0753 TRIM32 BSG GDAP1 KCNMB3 FXYD2 GSTM4 ENC1 ACTN1 YES1 EMP1 DBN1 ATG14 AHSA2P IER5 CHST3 CD99
ZMYM1 MRPL57 BMP8B ARHGAP5 ZNF205 KIF1B RDX SCARB2 RALB CD151 BAG3 GFOD3P HACD2 ANXA4 WDR25 KCTD15 RHOT1 NR1H3 ANGPTL2 ZNF185 PCBP4 UMPS NME4 ACVR2A LRP5
HEBP1 TSPAN3 TOR1B RAB23 RCAN1 ZYX FOS PPP2R3A TOB1 PDLIM2 ACVR1 SAP18 EMC6 PCYOX1 ARHGAP29 PSTPIP2 HSBP1 IFNAR1 RNF130 PLXND1 GTF2H5 LAMB1 SERHL TBC1D16 HACD3
CCDC40 MED7 GRAMD2B SHB CDK2AP1 CAPN2 ANTXR1 MYL6B MAPK6 SDC1 TOM1L1 GSTM2 DSP PIMREG
